Organism: Homo sapiens
Source: Harmonizome dataset COMPARTMENTS Text-mining Protein Localization Evidence Scores
Set type: cellular component
Association: protein-cellular component associations from automated text-mining of biomedical literature
Measurement: association by text-mining

Genes (59):
GFAP AQP4 SLC1A2 PCDHGA10 GLUL SLC38A5 GJC2 GJC3 CCM2 TRAK2 VIM PRKCD NES KCNJ10 EZR GJA1 GRM5 KRIT1 MARCHF7 MAG CSPG4 GJB6 NEUROG3 SLC2A1 B3GAT1
TNC SULT1A4 SYT4 ABAT TNR RICTOR SLC17A6 SLC17A7 GRM1 OXT RAPGEF3 NGB PARK7 P2RX1 CDC25B SYNM EDA PICK1 MBP CX3CR1 SYP DAG1 FBN2 GRIA1 CNTNAP1
CA2 MYLK3 GJC1 RBFOX3 CNP AQP5 AQP3 CLDN3 JAK2

Gene set: astrocyte projection
A prolongation or process extending from the soma of an astrocyte and wrapping around neurons. (Gene Ontology, GO_0097449)
